PD191323
Homo sapiens, Probes & Drugs

Targets (4):
- CYP2C9 (cytochrome P450 family 2 subfamily C member 9): biochemical pActivity 7.43
- CYP3A4 (cytochrome P450 family 3 subfamily A member 4): biochemical pActivity 4.58
- SCN5A (sodium voltage-gated channel alpha subunit 5): biochemical pActivity 4.59; cellular pActivity 4.59
- SCN9A (sodium voltage-gated channel alpha subunit 9): biochemical pActivity 7.47; cellular pActivity 7.47
